# Arterial Thrombosis

Organism: Homo sapiens
Source: Rat Genome Database disease ontology annotations
Evidence codes: IAGP association of genotype and phenotype; IDA direct assay; IMP mutant phenotype; ISO sequence orthology

The formation or presence of a blood clot (THROMBUS) within an artery.

Genes annotated directly (13):
- F7 (coagulation factor VII): treatment, IDA PMID:11167855; ISO PMID:12714830
- FLNA (filamin A): IAGP from ClinVar PMID:25741868
- GP6 (glycoprotein VI platelet): ameliorates, ISO PMID:25051961 | treatment, ISO PMID:15507524; ISO PMID:16254207; ISO PMID:17322098; 1 more
- GSN (gelsolin): ameliorates, IMP PMID:31002695
- HIF1A (hypoxia inducible factor 1 subunit alpha): ISO PMID:22351094
- IL17A (interleukin 17A): ISO PMID:24940514
- KAT6A (lysine acetyltransferase 6A): IAGP from ClinVar PMID:17374998
- MBL2 (mannose binding lectin 2): treatment, IMP PMID:25482922
- PLAT (plasminogen activator, tissue type): IDA PMID:14630788 | treatment, IDA PMID:24806322
- PLG (plasminogen): IAGP from ClinVar PMID:25741868
- SERPINE1 (serpin family E member 1): ISO PMID:26857113
- SERPINF1 (serpin family F member 1): treatment, IDA PMID:17850801
- XDH (xanthine dehydrogenase): treatment, ISO PMID:26374946

Identifier: DOID:9003646
Synonyms: Artery Thrombis
Parent terms: is a thrombosis
